mRNA 3'-splice site recognition
Bos taurus, Gene Ontology annotations

Recognition of the intron 3'-splice site by components of the assembling U2- or U12-type spliceosome.

Identifier: GO:0000389
Synonyms: nuclear mRNA 3'-splice site recognition
Parent terms: is a mRNA splice site recognition
Aspect: biological process
Evidence codes: IBA biological aspect of ancestor

Genes annotated directly (1):
- ISY1 (ISY1 spliceosome associated protein): involved in, IBA
